PMC3734370 F1
Homo sapiens, Enrichr library PFOCR Pathways 2023

Study: PMC3734370
Set type: genes read from a pathway figure of a published paper
Resource: https://pfocr.wikipathways.org/

Genes (15):
AGRP, BDNF, CGA, CHGA, CHGB, CPE, INSR, MC4R, NGF, NPY, PCSK1, POMC, SCG2, SCG3, SORT1
